# regulation of cellular biosynthetic process (part 1 of 2)

Organism: Homo sapiens
Source: Harmonizome dataset GO Biological Process Annotations 2015
Set type: biological process

Any process that modulates the frequency, rate or extent of the chemical reactions and pathways resulting in the formation of substances, carried out by individual cells. (Gene Ontology, GO_0031326)

Genes (3818):
AAMDC, AARS1, AATF, ABCA1, ABCA2, ABCA7, ABCG1, ABHD14B, ABL1, ABLIM1, ABLIM2, ABLIM3, ABRA, ABT1, ACAD8, ACADL, ACADVL, ACD, ACER2, ACO1, ACOD1, ACP5, ACR, ACSL3, ACSL6,
ACTL6A, ACTL6B, ACTN1, ACTN2, ACTN4, ACTR5, ACTR8, ACVR1, ACVR1B, ACVR2A, ACVR2B, ACVRL1, ADAM8, ADCY7, ADCYAP1, ADCYAP1R1, ADIPOQ, ADIRF, ADM, ADNP, ADNP2, ADORA2A, ADORA2B, ADORA3, ADRA2A,
ADRB1, ADRB2, ADRB3, AEBP1, AEBP2, AFAP1L2, AFF1, AFF3, AFF4, AGER, AGO1, AGO2, AGO3, AGO4, AGRN, AGT, AGTR2, AGXT2, AHCTF1, AHI1, AHR, AHRR, AICDA, AIF1, AIM2,
AIP, AIRE, AJUBA, AKAP12, AKAP17A, AKAP5, AKAP6, AKIRIN2, AKNA, AKR1C3, AKT1, AKT2, ALK, ALKBH4, ALX1, ALX3, ALX4, ALYREF, AMH, ANG, ANHX, ANKAR, ANKRA2, ANKRD1, ANKRD17,
ANKRD2, ANKRD30A, ANKRD33, ANKRD42, ANKRD49, ANP32A, ANXA1, ANXA3, ANXA4, APBB1, APBB2, APBB3, APEX1, APLP1, APOA1, APOA2, APOA5, APOBEC1, APOC1, APOC2, APOC3, APOE, APP, AR, AREG,
ARF4, ARFGEF1, ARGFX, ARGLU1, ARHGAP22, ARHGAP35, ARHGEF11, ARHGEF2, ARID1A, ARID1B, ARID2, ARID3A, ARID3B, ARID3C, ARID4A, ARID4B, ARID5A, ARID5B, ARL2BP, ARMCX3, ARNT, ARNT2, ARPP19, ARRB1, ARRB2,
ARX, ASB1, ASCC1, ASCC2, ASCC3, ASCL1, ASCL2, ASCL3, ASCL4, ASF1A, ASF1B, ASH1L, ASH2L, ASS1, ASXL1, ASXL2, ASXL3, ATAD2, ATAD2B, ATF1, ATF2, ATF3, ATF4, ATF5, ATF6,
ATF6B, ATF7, ATF7IP, ATF7IP2, ATMIN, ATN1, ATOH1, ATOH7, ATOH8, ATP1A1, ATP1B4, ATP2B4, ATP8B1, ATR, ATRX, ATXN1, ATXN1L, ATXN2, ATXN3, ATXN3L, ATXN7, ATXN7L3, AURKB, AVP, AVPR1A,
AVPR2, AXIN1, AZU1, BACE2, BACH1, BACH2, BAHD1, BAMBI, BANK1, BANP, BARHL1, BARHL2, BARX1, BARX2, BASP1, BATF, BATF2, BATF3, BAZ1A, BAZ1B, BAZ2A, BAZ2B, BBS7, BBX, BCAS3,
BCL10, BCL11A, BCL11B, BCL2, BCL2L12, BCL3, BCL6, BCL6B, BCL7A, BCL9, BCL9L, BCLAF1, BCOR, BCORL1, BDP1, BEND6, BEX1, BHLHA15, BHLHA9, BHLHE22, BHLHE23, BHLHE40, BHLHE41, BIRC2, BIRC5,
BLM, BLOC1S2, BLZF1, BMAL1, BMAL2, BMP10, BMP15, BMP2, BMP3, BMP4, BMP5, BMP6, BMP7, BMP8A, BMP8B, BMPR1A, BMPR1B, BMPR2, BNC1, BNC2, BOLL, BPTF, BRCA1, BRCA2, BRD2,
BRD3, BRD4, BRD7, BRD8, BRD9, BRDT, BRF1, BRF2, BRIP1, BRMS1, BRMS1L, BRPF1, BRWD1, BRWD3, BSX, BTAF1, BTF3, BTG1, BTG2, BTK, BTRC, BUD23, BUD31, BZW1, C14orf39,
C1D, C1QBP, C1QTNF12, C1QTNF2, C1QTNF3, C3, CA9, CACNA1A, CACTIN, CACYBP, CALCA, CALCOCO1, CALCR, CALCRL, CALR, CAMK1, CAMK1D, CAMK2A, CAMK2D, CAMK4, CAMKK2, CAMTA1, CAMTA2, CAND1, CAND2,
CAP1, CAP2, CAPN15, CAPN3, CAPRIN1, CAPRIN2, CARD11, CARD14, CARD9, CARF, CARHSP1, CARM1, CASC3, CASK, CASP8AP2, CASZ1, CAT, CAV1, CAVIN1, CAVIN4, CBFA2T2, CBFA2T3, CBFB, CBL, CBX1,
CBX2, CBX3, CBX4, CBX5, CBX6, CBX7, CBX8, CBY1, CC2D1A, CC2D1B, CCAR1, CCAR2, CCDC59, CCDC62, CCDC85B, CCDC88A, CCL19, CCL20, CCL21, CCL3, CCL5, CCN1, CCNA1, CCNA2, CCNC,
CCND1, CCNE1, CCNH, CCNK, CCNL1, CCNL2, CCNQ, CCNT1, CCNT2, CCR2, CCR7, CD276, CD28, CD34, CD36, CD38, CD3D, CD3E, CD4, CD40, CD80, CD86, CDAN1, CDC42, CDC45,
CDC5L, CDC6, CDC7, CDC73, CDCA7, CDCA7L, CDH1, CDH13, CDH3, CDK1, CDK11A, CDK11B, CDK12, CDK13, CDK2, CDK4, CDK5, CDK5R1, CDK5RAP2, CDK5RAP3, CDK7, CDK8, CDK9, CDKN1A, CDKN1B,
CDKN1C, CDKN2A, CDKN2B, CDON, CDT1, CDX1, CDX2, CDX4, CDYL, CEBPA, CEBPB, CEBPD, CEBPE, CEBPG, CEBPZ, CELA1, CELF1, CELF4, CELSR2, CENPB, CENPF, CENPK, CENPU, CEP290, CER1,
CERS1, CFLAR, CGA, CGGBP1, CHAF1B, CHCHD3, CHD1, CHD2, CHD3, CHD4, CHD5, CHD6, CHD7, CHD8, CHD9, CHEK1, CHEK2, CHMP1A, CHP1, CHP2, CHRD, CHRDL1, CHRM1, CHRM2, CHRM3,
CHRM4, CHRM5, CHTOP, CHUK, CHURC1, CHURC1-FNTB, CIAO1, CIAO3, CIART, CIB1, CIC, CIDEA, CIDEC, CIITA, CIPC, CIRBP, CIRSR, CITED1, CITED2, CITED4, CKAP2, CLK2, CLOCK, CLU, CMKLR1,
CNBP, CNEP1R1, CNOT1, CNOT10, CNOT11, CNOT2, CNOT3, CNOT6, CNOT6L, CNOT7, CNOT8, CNOT9, COA3, COL1A1, COMMD1, COMMD10, COMMD2, COMMD3, COMMD4, COMMD5, COMMD6, COMMD7, COMMD8, COMMD9, COPRS,
COPS2, COPS5, CPEB1, CPEB2, CPEB3, CRABP2, CREB1, CREB3, CREB3L1, CREB3L2, CREB3L3, CREB3L4, CREB5, CREBBP, CREBL2, CREBRF, CREBZF, CREG1, CREM, CRH, CRHR1, CRIPTO, CRK, CRLF3, CRTC1,
CRTC2, CRTC3, CRX, CRY1, CRY2, CRYM, CSDC2, CSDE1, CSF2, CSF3, CSNK2A1, CSNK2A2, CSRNP1, CSRNP2, CSRNP3, CSRP3, CTBP1, CTBP2, CTC1, CTCF, CTCFL, CTDNEP1, CTDP1, CTDSP1, CTH,
CTIF, CTNNB1, CTNNBIP1, CTNND1, CTNND2, CTR9, CUL2, CUX1, CUX2, CXCL10, CXXC1, CYLD, CYP17A1, CYP1B1, CYP27B1, CYP7A1, CYTL1, DAB2, DAB2IP, DACH1, DACH2, DACT1, DAP, DAPK1, DAPK3,
DAXX, DAZ1, DAZL, DBF4B, DBP, DBX1, DBX2, DCAF1, DCAF6, DCANP1, DCC, DDAH1, DDAH2, DDI2, DDIT3, DDN, DDR2, DDRGK1, DDX1, DDX17, DDX20, DDX25, DDX39B, DDX3X, DDX41,
DDX5, DDX54, DEAF1, DEDD, DEDD2, DEK, DENND4A, DEPDC1, DGKQ, DHFR, DHX33, DHX36, DICER1, DIO2, DKK1, DKK3, DLAT, DLD, DLL1, DLL4, DLX1, DLX2, DLX3, DLX4, DLX5,
DLX6, DMAP1, DMBX1, DMRT1, DMRT2, DMRT3, DMRTA1, DMRTA2, DMRTB1, DMRTC2, DMTF1, DNA2, DNAJA3, DNAJB5, DNAJC1, DNAJC17, DNAJC2, DNM2, DNMT1, DNMT3A, DNMT3B, DNMT3L, DNTTIP1, DNTTIP2, DOT1L,
DPF1, DPF2, DPF3, DPPA2, DPPA4, DPRX, DPY30, DR1, DRAP1, DRD1, DRD2, DRD3, DRD4, DRD5, DRGX, DSCC1, DSG4, DTD1, DTD2, DTX1, DUSP1, DUSP22, DUSP26, DUX1, DUX4L4,
DUXA, DVL1, DVL2, DVL3, DYNLL1, DYRK1B, DYRK2, E2F1, E2F2, E2F3, E2F4, E2F5, E2F6, E2F7, E2F8, E4F1, EAF1, EAF2, EAPP, EBF1, EBF2, EBF3, EBF4, EBI3, ECD,
ECM1, ECSIT, EDA, EDA2R, EDF1, EDN1, EDNRA, EDNRB, EDRF1, EED, EEF1A1, EEF1D, EEF2, EEFSEC, EFCAB6, EFEMP1, EFNA1, EGF, EGFR, EGLN1, EGLN2, EGLN3, EGR1, EGR2, EGR3,
EGR4, EHF, EHMT1, EHMT2, EID1, EID2, EID2B, EID3, EIF1, EIF1B, EIF2A, EIF2AK1, EIF2AK2, EIF2AK3, EIF2AK4, EIF2B1, EIF2B2, EIF2B3, EIF2B4, EIF2B5, EIF2S1, EIF3A, EIF3B, EIF3C, EIF3CL,
EIF3D, EIF3E, EIF3F, EIF3G, EIF3H, EIF3I, EIF3J, EIF3K, EIF3L, EIF3M, EIF4A2, EIF4A3, EIF4B, EIF4E, EIF4E1B, EIF4E2, EIF4E3, EIF4EBP1, EIF4EBP2, EIF4EBP3, EIF4G1, EIF4G2, EIF4G3, EIF4H, EIF5,
EIF5A, EIF5A2, EIF5AL1, EIF5B, ELANE, ELAVL1, ELAVL2, ELF1, ELF2, ELF3, ELF4, ELF5, ELK1, ELK3, ELK4, ELL, ELL2, ELL3, ELOA, ELOA2, ELOA3BP, ELOA3DP, ELOB, ELOC, ELOF1,
ELP1, ELP2, ELP3, ELP4, ELP5, ELP6, EMSY, EMX1, EMX2, EN1, EN2, ENC1, ENG, ENO1, ENPP1, ENPP7, ENY2, EOMES, EP300, EPAS1, EPC1, EPC2, EPCAM, EPHA5, EPM2AIP1,
EPO, EPRS1, ERBB2, ERBB4, ERC1, ERCC2, ERCC3, ERCC6, EREG, ERF, ERG, ERN1, ERN2, ESCO1, ESCO2, ESF1, ESR1, ESR2, ESRRA, ESRRB, ESRRG, ESX1, ETF1, ETS1, ETS2,
ETV1, ETV2, ETV3, ETV3L, ETV4, ETV5, ETV6, ETV7, EVX1, EVX2, EWSR1, EYA1, EYA2, EYA3, EYA4, EZH1, EZH2, F2R, F2RL1, FABP3, FABP4, FADD, FADS1, FAM120B, FAM170A,
FASLG, FBP1, FBXO5, FBXW11, FBXW7, FCER1A, FCN3, FECH, FER, FERD3L, FEV, FEZF1, FEZF2, FFAR3, FGF1, FGF10, FGF19, FGF2, FGF23, FGF4, FGF8, FGF9, FGFR1, FGFR2, FGFR3,
FGFR4, FHIT, FHL2, FHL5, FHOD1, FIGLA, FITM2, FIZ1, FKTN, FLCN, FLI1, FLII, FLNA, FMR1, FNIP1, FNIP2, FOS, FOSB, FOSL1, FOSL2, FOXA1, FOXA2, FOXA3, FOXB1, FOXB2,
FOXC1, FOXC2, FOXD1, FOXD2, FOXD3, FOXD4, FOXD4L1, FOXD4L3, FOXD4L4, FOXD4L5, FOXD4L6, FOXE1, FOXE3, FOXF1, FOXF2, FOXG1, FOXH1, FOXI1, FOXI2, FOXI3, FOXJ1, FOXJ2, FOXJ3, FOXK1, FOXK2,
FOXL1, FOXL2, FOXM1, FOXN1, FOXN2, FOXN3, FOXN4, FOXO1, FOXO3, FOXO4, FOXP1, FOXP2, FOXP3, FOXP4, FOXQ1, FOXR1, FOXR2, FOXS1, FRYL, FSHB, FSHR, FST, FSTL1, FSTL3, FUBP1,
FUBP3, FUS, FXR1, FXR2, FZD1, FZD2, FZD4, FZD5, FZD6, FZD7, FZD8, GABBR1, GABBR2, GABPA, GABPB1, GABPB2, GAL, GALR1, GALR2, GALR3, GAPDH, GAS6, GAS7, GATA1, GATA2,
GATA3, GATA4, GATA5, GATA6, GATAD1, GATAD2A, GATAD2B, GATC, GBX1, GBX2, GCFC2, GCG, GCK, GCLC, GCM1, GCM2, GCN1, GDF1, GDF2, GDF5, GDF6, GDF7, GDF9, GDNF, GFI1,
GFI1B, GFPT1, GHRH, GHRHR, GHRL, GHSR, GIGYF2, GIPR, GJA1, GLA, GLI1, GLI2, GLI3, GLI4, GLIS1, GLIS2, GLIS3, GLMN, GLMP, GLO1, GLP1R, GLRX2, GMCL1, GMEB1, GMEB2,
GMNN, GNAI2, GNAI3, GNAL, GNG7, GNL3, GNMT, GON4L, GPBP1, GPBP1L1, GPER1, GPLD1, GPR161, GPR21, GPR52, GPR65, GPR87, GPS2, GRB10, GRB7, GREM1, GREM2, GRHL1, GRHL2, GRHL3,
GRIN1, GRIP1, GRM2, GRM3, GRM5, GRM7, GRM8, GSC, GSC2, GSK3A, GSK3B, GSX1, GSX2, GTF2A1, GTF2A1L, GTF2A2, GTF2B, GTF2E1, GTF2E2, GTF2F1, GTF2F2, GTF2H1, GTF2H3, GTF2H4, GTF2H5,
GTF2I, GTF2IRD1, GTF2IRD2, GTF2IRD2B, GTF3A, GTPBP4, GUCA1A, GUCA1B, GUCA1C, GUCA2A, GUCA2B, GUCY1A1, GUCY1A2, GUF1, GZF1, H1-5, H2AZ1, HABP4, HACE1, HAND1, HAND2, HAS3, HAT1, HAX1, HBB,
HBE1, HBEGF, HBP1, HBZ, HCFC1, HCFC2, HCK, HCRT, HDAC1, HDAC10, HDAC11, HDAC2, HDAC3, HDAC4, HDAC5, HDAC6, HDAC7, HDAC8, HDAC9, HDGF, HDGFL1, HEATR1, HELLS, HELT, HELZ2,
HES1, HES2, HES3, HES4, HES5, HES6, HES7, HESX1, HEXB, HEXIM1, HEXIM2, HEY1, HEY2, HEYL, HFE, HGF, HHATL, HHEX, HIC1, HIC2, HIF1A, HIF1AN, HIF3A, HINFP, HINT1,
HIP1, HIPK1, HIPK2, HIPK3, HIRA, HIVEP1, HIVEP2, HIVEP3, HJV, HLF, HLTF, HLX, HMBOX1, HMG20A, HMG20B, HMGA1, HMGA2, HMGB1, HMGB2, HMGB3, HMGB4, HMGN1, HMGN5, HMGXB4, HMOX1,
HMX1, HMX2, HMX3, HNF1A, HNF1B, HNF4A, HNF4G, HNRNPA2B1, HNRNPAB, HNRNPD, HNRNPDL, HNRNPK, HNRNPUL1, HOMEZ, HOPX, HOXA1, HOXA10, HOXA11, HOXA13, HOXA2, HOXA3, HOXA4, HOXA5, HOXA6, HOXA7,
HOXA9, HOXB1, HOXB13, HOXB2, HOXB3, HOXB4, HOXB5, HOXB6, HOXB7, HOXB8, HOXB9, HOXC10, HOXC11, HOXC12, HOXC13, HOXC4, HOXC5, HOXC6, HOXC8, HOXC9, HOXD1, HOXD10, HOXD11, HOXD12, HOXD13,
HOXD3, HOXD4, HOXD8, HOXD9, HP1BP3, HPN, HR, HRAS, HRG, HRH1, HRH2, HRH3, HRH4, HSBP1, HSF1, HSF2, HSF4, HSF5, HSP90AA1, HSP90AB1, HSPA5, HSPA8, HSPB1, HTATIP2, HTATSF1,
HTR1B, HTR2A, HTR2B, HTR2C, HTR4, HUS1, HYAL2, IARS1, IARS2, ICAM1, ICE1, ICE2, ICMT, ID1, ID2, ID3, ID4, IFI16, IFI27, IFITM3, IFNA2, IFNAR2, IFNB1, IFNG, IFNK,
IFNL1, IFT57, IFT74, IGBP1, IGF1, IGF1R, IGF2, IGF2BP1, IGF2BP2, IGF2BP3, IGFBP5, IGHMBP2, IGSF1, IHH, IKBKB, IKBKG, IKZF1, IKZF2, IKZF3, IKZF4, IKZF5, IL10, IL11, IL12B, IL16,
IL17A, IL17F, IL1A, IL1B, IL2, IL21, IL23A, IL25, IL26, IL27, IL3, IL31RA, IL33, IL4, IL5, IL6, IL9, ILF2, ILF3, ILK, ILKAP, IMP3, IMPACT, ING1, ING2,
ING3, ING4, ING5, INHA, INHBA, INHBB, INO80, INO80B, INO80C, INO80D, INO80E, INPP5K, INS, INSIG1, INSIG2, INSL3, INSM1, INSM2, INSR, IRAK1, IRAK1BP1, IRAK2, IRAK3, IREB2, IRF1,
IRF2, IRF2BP1, IRF2BP2, IRF2BPL, IRF3, IRF4, IRF5, IRF6, IRF7, IRF8, IRF9, IRS1, IRS2, IRX1, IRX2, IRX3, IRX4, IRX5, IRX6, ISL1, ISL2, ISX, ITCH, ITGA2, ITGA6,
ITGA8, ITGB1BP1, ITGB2, ITGB3BP, ITM2B, IWS1, JADE1, JAG1, JAK2, JAK3, JARID2, JAZF1, JDP2, JMJD1C, JMJD6, JMY, JUN, JUNB, JUND, JUP, KANK1, KANK2, KAT2A, KAT2B, KAT5,
KAT6A, KAT6B, KAT7, KAT8, KCNIP3, KCTD1, KCTD13, KDM1A, KDM1B, KDM2A, KDM2B, KDM3A, KDM3B, KDM4A, KDM4B, KDM4C, KDM4D, KDM4E, KDM5A, KDM5B, KDM5C, KDM6B, KDM7A, KDM8, KEAP1,
KHDRBS1, KHDRBS2, KHDRBS3, KHSRP, KIT, KITLG, KLF1, KLF10, KLF11, KLF12, KLF13, KLF15, KLF16, KLF17, KLF2, KLF3, KLF4, KLF5, KLF6, KLF7, KLF8, KLF9, KLHL25, KLHL31, KMT2A,
KMT2B, KMT2C, KMT2D, KMT2E, KMT5A, KMT5B, KMT5C, KPNA6, KRABD1, KRABD2, KRABD4, KRABD5, KRAS, KRT17, L3MBTL1, L3MBTL2, L3MBTL3, L3MBTL4, LAG3, LANCL2, LARP1, LARP4B, LARP6, LARS1, LARS2,
LBH, LBP, LBX1, LBX2, LCOR, LCORL, LDB1, LDB2, LDLR, LEF1, LEFTY1, LEO1, LEP, LEPR, LEUTX, LGR4, LHCGR, LHX1, LHX2, LHX3, LHX4, LHX5, LHX6, LHX8, LHX9,
LIF, LIG3, LILRB1, LIMD1, LIMS1, LIN28A, LIN28B, LIN54, LITAF, LMCD1, LMO1, LMO2, LMO3, LMO4, LMX1A, LMX1B, LONP1, LOXL2, LOXL3, LPCAT1, LPIN1, LPIN2, LPIN3, LPXN, LRIF1,
LRP5, LRP6, LRP8, LRPPRC, LRRFIP1, LSM14A, LSM14B, LTB, LTB4R2, LTF, LUM, LYL1, LZTR1, LZTS1, MACC1, MACROH2A1, MACROH2A2, MAD2L2, MAEL, MAF, MAF1, MAFA, MAFB, MAFF, MAFG,
MAFK, MAGEA1, MAGED1, MAGOH, MAK, MALSU1, MALT1, MAML1, MAML2, MAML3, MAMLD1, MAMSTR, MAP2K1, MAP2K3, MAP2K4, MAP2K5, MAP2K6, MAP3K10, MAP3K13, MAP3K2, MAP3K7, MAP3K9, MAPK1, MAPK10, MAPK11,
MAPK12, MAPK13, MAPK14, MAPK15, MAPK3, MAPK7, MAPK8, MAPK8IP1, MAPK9, MAPKAPK5, MAPRE3, MAS1, MAST2, MAVS, MAX, MAZ, MBD1, MBD2, MBD3, MBD3L1, MBD3L3, MBD3L4, MBTD1, MBTPS2, MC1R,
MC2R, MC3R, MC4R, MC5R, MCF2L, MCIDAS, MCRS1, MCTS1, MDFI, MDFIC, MDK, MDM2, MDM4, MEAF6, MECOM, MECP2, MED1, MED10, MED11, MED12, MED12L, MED13, MED13L, MED14, MED15,
MED16, MED17, MED18, MED19, MED20, MED21, MED22, MED23, MED24, MED25, MED26, MED27, MED28, MED29, MED30, MED31, MED4, MED6, MED7, MED8, MED9, MEF2A, MEF2C, MEF2D, MEGF8,
MEIS1, MEIS2, MEIS3, MEN1, MEOX1, MEOX2, MEPCE, MESP1, MESP2, MET, METAP1, MGA, MICAL2, MID1IP1, MID2, MIDEAS, MIER1, MIER2, MIER3, MIF4GD, MISO1, MITF, MIXL1, MKNK1, MKNK2,
MKX, MLIP, MLLT1, MLLT10, MLLT11, MLLT3, MLLT6, MLX, MLXIP, MLXIPL, MMP14, MMS19, MNAT1, MNDA, MNT, MNX1, MORF4L1, MORF4L2, MOSPD1, MOV10, MPHOSPH8, MPV17L, MPV17L2, MRAP, MRAP2,
MRE11, MRGBP, MRPL12, MRTFA, MRTFB, MSC, MSGN1, MSL3, MSRB2, MSTN, MSX1, MSX2, MT3, MTA1, MTA2, MTA3, MTCL2, MTDH, MTERF1, MTERF2, MTERF3, MTERF4, MTF1, MTF2, MTG1,
MTG2, MTIF2, MTNR1A, MTOR, MTPN, MTRF1, MUC1, MUSK, MXD1, MXD3, MXD4, MXI1, MYB, MYBBP1A, MYBL1, MYBL2, MYC, MYCBP, MYCBP2, MYCL, MYCN, MYDGF, MYF5, MYF6, MYH6,
MYNN, MYO6, MYOCD, MYOD1, MYOG, MYPOP, MYRF, MYSM1, MYT1, MYT1L, MZF1, N4BP2L2, NAA15, NAA16, NAB1, NAB2, NACA, NACC1, NACC2, NAMPT, NANOG, NANOS1, NANOS2, NANOS3, NAT14,
NBN, NCBP1, NCBP2, NCK1, NCK2, NCOA1, NCOA2, NCOA3, NCOA4, NCOA5, NCOA6, NCOA7, NCOR1, NCOR2, NDN, NDP, NDUFA13, NECAB3, NEDD4, NEDD4L, NEDD8, NEK4, NELFA, NELFB, NELFCD,
NELFE, NEO1, NEURL1, NEUROD1, NEUROD2, NEUROD4, NEUROD6, NEUROG1, NEUROG2, NEUROG3, NF1, NF2, NFAM1, NFAT5, NFATC1, NFATC2, NFATC2IP, NFATC3, NFATC4, NFE2, NFE2L1, NFE2L2, NFE2L3, NFE4, NFIA,
NFIB, NFIC, NFIL3, NFIX, NFKB1, NFKB2, NFKBIA, NFKBIB, NFKBID, NFKBIL1, NFKBIZ, NFRKB, NFX1, NFXL1, NFYA, NFYB, NFYC, NGDN, NGF, NHERF4, NHLH1, NHLH2, NIBAN1, NIF3L1, NIPBL,
NKAP, NKRF, NKX1-2, NKX2-1, NKX2-2, NKX2-3, NKX2-4, NKX2-5, NKX2-6, NKX2-8, NKX3-1, NKX3-2, NKX6-1, NKX6-2, NKX6-3, NLK, NLRC3, NLRC4, NLRC5, NLRP12, NLRP3, NMI, NOBOX, NOC2L, NOCT,
NOD1, NOD2, NODAL, NOG, NOL11, NONO, NOS1, NOS1AP, NOS2, NOS3, NOSTRIN, NOTCH1, NOTCH2, NOTCH3, NOTCH4, NOTO, NOX4, NPAS1, NPAS2, NPAS3, NPAS4, NPAT, NPFFR2, NPM1, NPM2,
NPNT, NPPC, NPR1, NPR3, NPY2R, NR0B1, NR0B2, NR1D1, NR1D2, NR1H2, NR1H3, NR1H4, NR1I2, NR1I3, NR2C1, NR2C2, NR2E1, NR2E3, NR2F1, NR2F2, NR2F6, NR3C1, NR3C2, NR4A1, NR4A2

Link: http://amigo.geneontology.org/amigo/term/GO:0031326
